# Myometrium

Organism: Homo sapiens
Source: miEAA, miRWalk Organs mature

microRNAs (1):
- hsa-let-7c-5p
